Organism: Homo sapiens
Source: miEAA, GO Annotations indirect mature

microRNAs (231):
hsa-let-7b-5p, hsa-miR-1-3p, hsa-miR-101-3p, hsa-miR-101-5p, hsa-miR-105-5p, hsa-miR-106a-5p, hsa-miR-106b-5p, hsa-miR-1180-3p, hsa-miR-1185-1-3p, hsa-miR-1185-2-3p, hsa-miR-1206, hsa-miR-122-5p, hsa-miR-1224-5p, hsa-miR-1226-3p, hsa-miR-124-3p, hsa-miR-1247-5p, hsa-miR-125b-5p, hsa-miR-1267, hsa-miR-1277-5p, hsa-miR-128-3p, hsa-miR-129-5p, hsa-miR-1290, hsa-miR-1292-3p, hsa-miR-1323, hsa-miR-135a-5p,
hsa-miR-135b-5p, hsa-miR-136-5p, hsa-miR-137-3p, hsa-miR-138-5p, hsa-miR-139-3p, hsa-miR-140-5p, hsa-miR-142-3p, hsa-miR-144-3p, hsa-miR-145-5p, hsa-miR-1471, hsa-miR-147a, hsa-miR-148a-3p, hsa-miR-148a-5p, hsa-miR-148b-5p, hsa-miR-155-5p, hsa-miR-15b-5p, hsa-miR-181a-5p, hsa-miR-181c-3p, hsa-miR-1827, hsa-miR-186-5p, hsa-miR-187-3p, hsa-miR-190a-3p, hsa-miR-1913, hsa-miR-1914-5p, hsa-miR-192-5p,
hsa-miR-199a-3p, hsa-miR-199a-5p, hsa-miR-200a-3p, hsa-miR-206, hsa-miR-20b-3p, hsa-miR-21-5p, hsa-miR-210-3p, hsa-miR-215-5p, hsa-miR-218-5p, hsa-miR-219a-5p, hsa-miR-219b-3p, hsa-miR-22-3p, hsa-miR-223-5p, hsa-miR-2355-5p, hsa-miR-2681-5p, hsa-miR-27a-3p, hsa-miR-297, hsa-miR-29b-3p, hsa-miR-302f, hsa-miR-3137, hsa-miR-3144-5p, hsa-miR-3149, hsa-miR-3150b-3p, hsa-miR-3162-3p, hsa-miR-3167,
hsa-miR-3191-3p, hsa-miR-3191-5p, hsa-miR-3194-3p, hsa-miR-3194-5p, hsa-miR-324-3p, hsa-miR-326, hsa-miR-329-3p, hsa-miR-330-5p, hsa-miR-331-3p, hsa-miR-335-5p, hsa-miR-338-5p, hsa-miR-33a-3p, hsa-miR-361-3p, hsa-miR-3613-3p, hsa-miR-362-3p, hsa-miR-3622a-5p, hsa-miR-3648, hsa-miR-3667-3p, hsa-miR-3668, hsa-miR-3679-3p, hsa-miR-3714, hsa-miR-375-3p, hsa-miR-376a-2-5p, hsa-miR-378j, hsa-miR-3910,
hsa-miR-3915, hsa-miR-3935, hsa-miR-3941, hsa-miR-4252, hsa-miR-4286, hsa-miR-4290, hsa-miR-4292, hsa-miR-4301, hsa-miR-431-5p, hsa-miR-4313, hsa-miR-4320, hsa-miR-4329, hsa-miR-4422, hsa-miR-4423-3p, hsa-miR-4433b-3p, hsa-miR-4446-5p, hsa-miR-4455, hsa-miR-448, hsa-miR-449b-3p, hsa-miR-450a-1-3p, hsa-miR-4524a-3p, hsa-miR-4537, hsa-miR-4632-3p, hsa-miR-4652-5p, hsa-miR-4667-5p,
hsa-miR-4677-3p, hsa-miR-4679, hsa-miR-4689, hsa-miR-4691-5p, hsa-miR-4700-5p, hsa-miR-4711-3p, hsa-miR-4722-5p, hsa-miR-4724-3p, hsa-miR-4728-3p, hsa-miR-4735-5p, hsa-miR-4758-3p, hsa-miR-4764-5p, hsa-miR-4768-3p, hsa-miR-4775, hsa-miR-4781-3p, hsa-miR-4782-5p, hsa-miR-4784, hsa-miR-4789-5p, hsa-miR-4793-5p, hsa-miR-484, hsa-miR-495-3p, hsa-miR-5004-3p, hsa-miR-5011-5p, hsa-miR-505-5p, hsa-miR-506-3p,
hsa-miR-515-5p, hsa-miR-518c-5p, hsa-miR-5196-3p, hsa-miR-519e-5p, hsa-miR-524-5p, hsa-miR-526b-5p, hsa-miR-542-5p, hsa-miR-548az-5p, hsa-miR-548o-3p, hsa-miR-548t-5p, hsa-miR-5582-5p, hsa-miR-5585-3p, hsa-miR-5591-3p, hsa-miR-567, hsa-miR-568, hsa-miR-5691, hsa-miR-5694, hsa-miR-5700, hsa-miR-5706, hsa-miR-574-5p, hsa-miR-578, hsa-miR-582-5p, hsa-miR-590-3p, hsa-miR-592, hsa-miR-593-3p,
hsa-miR-595, hsa-miR-603, hsa-miR-6073, hsa-miR-6083, hsa-miR-6128, hsa-miR-646, hsa-miR-648, hsa-miR-6505-5p, hsa-miR-6516-3p, hsa-miR-653-5p, hsa-miR-655-5p, hsa-miR-663a, hsa-miR-665, hsa-miR-6716-5p, hsa-miR-6757-3p, hsa-miR-6758-3p, hsa-miR-6764-3p, hsa-miR-6777-3p, hsa-miR-6777-5p, hsa-miR-6785-3p, hsa-miR-6791-5p, hsa-miR-6792-3p, hsa-miR-6801-3p, hsa-miR-6805-3p, hsa-miR-6807-5p,
hsa-miR-6808-5p, hsa-miR-6810-3p, hsa-miR-6810-5p, hsa-miR-6818-5p, hsa-miR-6824-3p, hsa-miR-6826-3p, hsa-miR-6835-3p, hsa-miR-6839-5p, hsa-miR-6840-3p, hsa-miR-6849-3p, hsa-miR-6852-5p, hsa-miR-6858-3p, hsa-miR-6858-5p, hsa-miR-6867-5p, hsa-miR-6874-3p, hsa-miR-6882-3p, hsa-miR-6884-3p, hsa-miR-6887-3p, hsa-miR-6889-5p, hsa-miR-6893-5p, hsa-miR-7108-3p, hsa-miR-7151-5p, hsa-miR-7152-5p, hsa-miR-744-5p, hsa-miR-8068,
hsa-miR-8089, hsa-miR-8485, hsa-miR-876-5p, hsa-miR-940, hsa-miR-943, hsa-miR-95-5p

microRNA set: cell fate specification (GO:0001708)
